SLC26A3
Homo sapiens, Harmonizome dataset Pathway Commons Protein-Protein Interactions

solute carrier family 26 (anion exchanger), member 3. The protein encoded by this gene is a transmembrane glycoprotein that transports chloride ions across the cell membrane in exchange for bicarbonate ions. It is localized to the mucosa of the lower intestinal tract, particularly to the apical membrane of columnar epithelium and some goblet cells. The protein is essential for intestinal chloride absorption, and mutations in this gene have been associated with congenital chloride diarrhea. [provided by RefSeq, Oct 2008] (NCBI Entrez Gene Database, 1811)

Link: http://www.ncbi.nlm.nih.gov/gene/1811
Set type: interacting protein
Association: protein-protein associations from low-throughput or high-throughput protein-protein interaction data
Measurement: association by data aggregation

Genes (3):
AGT, NHERF1, NHERF2
